Organism: Candida dubliniensis CD36
Source: Gene Ontology annotations
Aspect: cellular component
Evidence codes: IEA electronic annotation

Genes annotated directly: located in, IEA (105):
- RPS22A (40S ribosomal protein uS8)
- RPS12 (40S ribosomal protein eS12)
- RPS15 (40S ribosomal protein uS19)
- RPS8A (40S ribosomal protein eS8)
- RPS20 (40S ribosomal uS10 domain-containing protein)
- YST1 (40S ribosomal protein uS2)
- RPS42 (40S ribosomal protein eS4)
- CD36_19890 (60S ribosomal protein eL31)
- RPS21B (40S ribosomal protein eS21)
- CD36_17310 (mitochondrial 37S ribosomal protein MRPS8)
- RPS16A (40S ribosomal protein uS9)
- RPS7A (40S ribosomal protein eS7)
- CD36_00930 (uncharacterized protein)
- MRPL8 (mitochondrial 54S ribosomal protein bL17m)
- RPL23A (60S ribosomal protein uL14)
- RPL10 (60S ribosomal protein uL16)
- CD36_40710 (mitochondrial 37S ribosomal protein uS17m)
- RPS19A (40S ribosomal protein eS19)
- CD36_09860 (mitochondrial 37S ribosomal protein uS5m)
- CD36_33420 (mitochondrial 37S ribosomal protein uS19m)
- RPL40B (Rpl40bp)
- MRP7 (mitochondrial 54S ribosomal protein bL27m)
- CD36_15950 (mitochondrial 54S ribosomal protein uL16m)
- CD36_34070 (40S ribosomal protein uS14)
- RPL38 (60S ribosomal protein eL38)
- RPL17B (60S ribosomal protein uL22)
- RPL14 (60S ribosomal protein eL14)
- CD36_50810 (40S ribosomal protein uS17)
- RPL4B (60S ribosomal protein uL4)
- CD36_02180 (60S ribosomal protein uL24)
- RPS24 (40S ribosomal protein eS24)
- RPL3 (60S ribosomal protein uL3)
- RPL5 (60S ribosomal protein uL18)
- CD36_33990 (mitochondrial 37S ribosomal protein uS13m)
- RPL42 (60S ribosomal protein eL42)
- RPS28B (40S ribosomal protein eS28)
- RPL21A (60S ribosomal protein eL21)
- RPL2 (60S ribosomal protein uL2)
- RPS18 (40S ribosomal protein uS13)
- MRPL6 (mitochondrial 54S ribosomal protein uL6m)
- RPS13 (40S ribosomal protein uS15)
- RPS27 (40S ribosomal protein eS27)
- MRPS9 (mitochondrial 37S ribosomal protein uS9m)
- CD36_62100 (mitochondrial 37S ribosomal protein YmS18)
- RPP2B (ribosomal protein P2)
- RPL19A (60S ribosomal protein eL19)
- UBI3 (ubiquitin-40S ribosomal protein S31 fusion protein)
- CD36_70950 (mitochondrial 37S ribosomal protein bS16m)
- CD36_21960 (mitochondrial 54S ribosomal protein uL5m)
- MRP20 (mitochondrial 54S ribosomal protein uL23m)
- CD36_03380 (40S ribosomal protein uS8)
- RPL28 (60S ribosomal protein uL15)
- CD36_04570 (mitochondrial 54S ribosomal protein bL36m)
- CD36_43180 (mitochondrial 54S ribosomal protein uL22m)
- MRPL40 (mitochondrial 54S ribosomal protein YmL40)
- RPL11 (60S ribosomal protein uL5)
- RPL43A (60S ribosomal protein eL43)
- CD36_26380 (mitochondrial 37S ribosomal protein uS15m)
- CD36_80410 (mitochondrial 54S ribosomal protein uL2m)
- RPS30 (40S ribosomal protein eS30)
- MRP2 (mitochondrial 37S ribosomal protein uS14m)
- MRP17 (mitochondrial 37S ribosomal protein bS6m)
- CD36_06440 (60S ribosomal protein eL34)
- CD36_64240 (mitochondrial 37S ribosomal protein uS2m)
- CD36_87300 (mitochondrial 37S ribosomal protein uS10m)
- RPS23A (40S ribosomal protein uS12)
- RPL6 (60S ribosomal protein eL6)
- CD36_44070 (60S ribosomal protein eL22)
- RPL32 (60S ribosomal protein eL32)
- CD36_04120 (mitochondrial 37S ribosomal protein bS18m)
- CD36_28020 (mitochondrial 37S ribosomal protein bS21m)
- CD36_50160 (mitochondrial 54S ribosomal protein uL14m)
- CD36_01450 (mitochondrial 54S ribosomal protein uL13m)
- RPS6A (40S ribosomal protein eS6)
- RPL16A (60S ribosomal protein uL13)
- RPS26A (40S ribosomal protein eS26)
- CD36_25610 (mitochondrial 54S ribosomal protein uL3m)
- CD36_72660 (mitochondrial 54S ribosomal protein bL21m)
- RPS14B (40S ribosomal protein uS11)
- CD36_06060 (60S ribosomal protein eL39)
- ScMNP1 (mitochondrial 54S ribosomal protein bL12m)
- CD36_50350 (mitochondrial 54S ribosomal protein bL34m)
- RPS1 (40S ribosomal protein eS1)
- RPL27A (60S ribosomal protein eL27)
- RPS4A (40S ribosomal protein eS4)
- RPL20B (60S ribosomal protein eL20)
- IMG2 (mitochondrial 54S ribosomal protein mL49)
- RPL25 (60S ribosomal protein uL23)
- RPL18 (60S ribosomal protein eL18)
- CD36_21320 (mitochondrial 54S ribosomal protein MRPL50)
- RPL9B (60S ribosomal protein uL6)
- CD36_20150 (60S ribosomal protein eL33)
- RPL39 (60S ribosomal protein eL36)
- CD36_05740 (mitochondrial 37S ribosomal protein uS12m)
- RPS21 (40S ribosomal protein uS5)
- RPL35 (60S ribosomal protein uL29)
- RPP2A (ribosomal protein P2 alpha)
- RPL15A (60S ribosomal protein eL15)
- RPL12 (60S ribosomal protein uL11)
- YML6 (mitochondrial 54S ribosomal protein uL4m)
- MRPL19 (mitochondrial 54S ribosomal protein uL11m)
- RPL13 (60S ribosomal protein eL13)
- RPS17B (40S ribosomal protein eS17)
- RPS27A (40S ribosomal protein eS27)
- CD36_51270 (mitochondrial 54S ribosomal protein bL19m)

Further genes annotated to more specific terms (11):
MRPL33 CD36_32950 RPL10A CD36_29940 CD36_29450 MRPL10 CD36_25590 RPS3 RPS9B RPS5 CD36_50070

GO term: ribosome
An intracellular organelle, about 200 A in diameter, consisting of RNA and protein. It is the site of protein biosynthesis resulting from translation of messenger RNA (mRNA). It consists of two subunits, one large and one small, each containing only protein and RNA. Both the ribosome and its subunits are characterized by their sedimentation coefficients, expressed in Svedberg units (symbol: S). Hence, the prokaryotic ribosome (70S) comprises a large (50S) subunit and a small (30S) subunit, while the eukaryotic ribosome (80S) comprises a large (60S) subunit and a small (40S) subunit. Two sites on the ribosomal large subunit are involved in translation, namely the aminoacyl site (A site) and peptidyl site (P site). Ribosomes from prokaryotes, eukaryotes, mitochondria, and chloroplasts have characteristically distinct ribosomal proteins.
Identifier: GO:0005840
Parent terms: is a intracellular membraneless organelle
Child terms with annotated genes: organellar ribosome (1); ribosomal subunit (23)
